Organism: Danio rerio
Source: Gene Ontology annotations
Aspect: biological process
Evidence codes: IMP mutant phenotype

Genes annotated directly (2):
- spaca6 (sperm acrosome associated 6): acts upstream of or within, IMP PMID:35047514
- dcst2 (DC-STAMP domain containing 2): acts upstream of or within, IMP PMID:35393517

GO term: regulation of fusion of sperm to egg plasma membrane
Any process that modulates the binding and fusion of a sperm to the oocyte plasma membrane.
Identifier: GO:0043012
Parent terms: is a regulation of cellular process; is a regulation of multicellular organismal process; is a regulation of reproductive process
Regulates: regulates fusion of sperm to egg plasma membrane involved in single fertilization
